Organism: Homo sapiens
Source: DisGeNET, all sources
Class: Disease or Syndrome

Score 0.3 or more (2):
- CASR (calcium sensing receptor)
- TRPV6 (transient receptor potential cation channel subfamily V member 6)

Score below 0.1, mostly text-mined (12):
PTH, GNA11, ARR3, CXADR, HPT, IDS, MEN1, PRKAR1A, SPG7, NR1I3, TRIM13, CXADRP1

Disease: HYPERPARATHYROIDISM, NEONATAL SEVERE
UMLS: C1832615
